Disease: uveal melanoma
Species: Mus musculus
Database: Alliance of Genome Resources disease annotations
Description: A uveal cancer that has material basis in uvea pigment cells.
Identifier: DOID:6039
Synonyms: melanoma of uvea
Parent terms: is a melanoma; is a uveal cancer
Evidence codes: IEA electronic annotation; TAS traceable author statement

Associated genes (47):
- Bap1 (Brca1 associated protein 1): implicated via orthology, IEA based on BAP1 (Hsa) | marker via orthology, IEA based on BAP1 (Hsa)
- Brca2 (breast cancer 2, early onset): implicated via orthology, IEA based on BRCA2 (Hsa)
- Crp (C-reactive protein, pentraxin-related): marker via orthology, IEA based on CRP (Hsa)
- Eif1a (eukaryotic translation initiation factor 1A): implicated via orthology, IEA based on TIF11 (Sce)
- Eif1ad11 (eukaryotic translation initiation factor 1A domain containing 11): implicated via orthology, IEA based on TIF11 (Sce)
- Eif1ad12 (eukaryotic translation initiation factor 1A domain containing 12): implicated via orthology, IEA based on TIF11 (Sce)
- Eif1ad13 (eukaryotic translation initiation factor 1A domain containing 13): implicated via orthology, IEA based on TIF11 (Sce)
- Eif1ad14 (eukaryotic translation initiation factor 1A domain containing 14): implicated via orthology, IEA based on TIF11 (Sce)
- Eif1ad15 (eukaryotic translation initiation factor 1A domain containing 15): implicated via orthology, IEA based on TIF11 (Sce)
- Eif1ad16 (eukaryotic translation initiation factor 1A domain containing 16): implicated via orthology, IEA based on TIF11 (Sce)
- Eif1ad17 (eukaryotic translation initiation factor 1A domain containing 17): implicated via orthology, IEA based on TIF11 (Sce)
- Eif1ad18 (eukaryotic translation initiation factor 1A domain containing 18): implicated via orthology, IEA based on TIF11 (Sce)
- Eif1ad19 (eukaryotic translation initiation factor 1A domain containing 19): implicated via orthology, IEA based on TIF11 (Sce)
- Eif1ad2 (eukaryotic translation initiation factor 1A domain containing 2): implicated via orthology, IEA based on TIF11 (Sce)
- Eif1ad3 (eukaryotic translation initiation factor 1A domain containing 3): implicated via orthology, IEA based on TIF11 (Sce)
- Eif1ad4 (eukaryotic translation initiation factor 1A domain containing 4): implicated via orthology, IEA based on TIF11 (Sce)
- Eif1ad6 (eukaryotic translation initiation factor 1A domain containing 6): implicated via orthology, IEA based on TIF11 (Sce)
- Eif1ad7 (eukaryotic translation initiation factor 1A domain containing 7): implicated via orthology, IEA based on TIF11 (Sce)
- Eif1ad8 (eukaryotic translation initiation factor 1A domain containing 8): implicated via orthology, IEA based on TIF11 (Sce)
- Eif1ax (eukaryotic translation initiation factor 1A, X-linked): implicated via orthology, IEA based on TIF11 (Sce)
- Gnaq (guanine nucleotide binding protein, alpha q polypeptide): implicated via orthology, IEA based on GNAQ (Hsa)
- Grm1 (glutamate receptor, metabotropic 1): implicated, TAS (Tg(Dct-Grm1)ESzc) PMID:25051141
- H2-D1 (histocompatibility 2, D region locus 1): marker via orthology, IEA based on HLA-B (Hsa)
- H2-K1 (histocompatibility 2, K1, K region): marker via orthology, IEA based on HLA-B (Hsa)
- H2-L (histocompatibility 2, D region locus L): marker via orthology, IEA based on HLA-B (Hsa)
- H2-M10.1 (histocompatibility 2, M region locus 10.1): marker via orthology, IEA based on HLA-B (Hsa)
- H2-M10.2 (histocompatibility 2, M region locus 10.2): marker via orthology, IEA based on HLA-B (Hsa)
- H2-M10.4 (histocompatibility 2, M region locus 10.4): marker via orthology, IEA based on HLA-B (Hsa)
- H2-M2 (histocompatibility 2, M region locus 2): marker via orthology, IEA based on HLA-B (Hsa)
- H2-M3 (histocompatibility 2, M region locus 3): marker via orthology, IEA based on HLA-B (Hsa)
- H2-Q1 (histocompatibility 2, Q region locus 1): marker via orthology, IEA based on HLA-B (Hsa)
- H2-Q10 (histocompatibility 2, Q region locus 10): marker via orthology, IEA based on HLA-B (Hsa)
- H2-Q2 (histocompatibility 2, Q region locus 2): marker via orthology, IEA based on HLA-B (Hsa)
- H2-Q4 (histocompatibility 2, Q region locus 4): marker via orthology, IEA based on HLA-B (Hsa)
- H2-Q6 (histocompatibility 2, Q region locus 6): marker via orthology, IEA based on HLA-B (Hsa)
- H2-Q7 (histocompatibility 2, Q region locus 7): marker via orthology, IEA based on HLA-B (Hsa)
- H2-Q8 (histocompatibility 2, Q region locus 8): marker via orthology, IEA based on HLA-B (Hsa)
- H2-T23 (histocompatibility 2, T region locus 23): marker via orthology, IEA based on HLA-B (Hsa)
- Igf1 (insulin-like growth factor 1): marker via orthology, IEA based on IGF1 (Hsa)
- Kdm5b (lysine demethylase 5B): marker via orthology, IEA based on KDM5B (Hsa)
- Kdr (kinase insert domain protein receptor): marker via orthology, IEA based on KDR (Hsa)
- Mbd4 (methyl-CpG binding domain protein 4): implicated via orthology, IEA based on MBD4 (Hsa)
- Mcam (melanoma cell adhesion molecule): marker via orthology, IEA based on MCAM (Hsa)
- Pramel13 (PRAME like 13): marker via orthology, IEA based on PRAME (Hsa)
- Serpine1 (serine (or cysteine) peptidase inhibitor, clade E, member 1): implicated via orthology, IEA based on SERPINE1 (Hsa)
- Trp53 (transformation related protein 53): implicated via orthology, IEA based on tp53 (Dre)
- Vegfa (vascular endothelial growth factor A): marker via orthology, IEA based on VEGFA (Hsa)
